# FMN reductase (NADH) activity

Organism: Mus musculus
Source: Gene Ontology annotations
Aspect: molecular function
Evidence codes: IEA electronic annotation; ISO sequence orthology; ISS sequence or structural similarity

Catalysis of the reaction: FMNH2 + NAD+ = FMN + NADH + 2 H+.

Genes annotated directly (1):
- Blvrb (biliverdin reductase B): enables, ISS; IEA; ISO

Identifier: GO:0052874
Synonyms: NADH dehydrogenase (FMN) activity
Parent terms: is a FMN reductase [NAD(P)H] activity
